Phenotype: chemical compound accumulation: decreased (1-diphospho-1D-myo-inositol 2,3,4,5,6-pentakisphosphate)
Species: Saccharomyces cerevisiae S288C
Database: Saccharomyces Genome Database phenotype annotations
Parent terms: is a chemical compound accumulation: decreased

Genes whose perturbation gives this phenotype (1):
- KCS1 (inositol polyphosphate kinase KCS1): null, homozygous diploid, low nitrogen (SLAD), reduction in the levels of the InsP7 isoform 1PP-InsP5 relative to wt under conditions of low nitrog PMID:29939992; overexpression, homozygous diploid, low nitrogen (SLAD), reduced levels of 1PP-InsP5 relative to wt under conditions of low nitrogen availability PMID:29939992
